GO term: floor plate development
Species: Bos taurus
Database: Gene Ontology annotations
Description: The progression of the floor plate over time from its initial formation until its mature state.
Identifier: GO:0033504
Parent terms: is a animal gross anatomical part developmental process; part of neural tube development
Aspect: biological process
Evidence codes: IEA electronic annotation; ISS sequence or structural similarity

Genes annotated directly (2):
- COBL (cordon-bleu WH2 repeat protein): involved in, IEA
- FOXB1 (forkhead box B1): involved in, ISS; IEA
